Organism: Bos taurus
Source: Gene Ontology annotations
Aspect: molecular function
Evidence codes: IBA biological aspect of ancestor; IEA electronic annotation; ISS sequence or structural similarity

Genes annotated directly (6):
- LOC112443696 (glycine N-methyltransferase): enables, IBA
- METTL17 (methyltransferase like 17): enables, IEA; ISS
- KMT5B (lysine methyltransferase 5B): enables, ISS
- SETD6 (SET domain containing 6, protein lysine methyltransferase): enables, ISS
- TFB1M (transcription factor B1, mitochondrial): enables, ISS; IEA
- ZCCHC4 (zinc finger CCHC-type containing 4): enables, ISS

Genes annotated directly: enables, IEA (10):
CBS KMT5C METTL3 METTL5 PCIF1 PRMT8 SAMTOR SPOUT1 TPMT TSR3

Shown not to apply (1):
- METTL14 (methyltransferase 14, N6-adenosine-methyltransferase non-catalytic subunit): enables, ISS

GO term: S-adenosyl-L-methionine binding
Binding to S-adenosyl-L-methionine.
Identifier: GO:1904047
Parent terms: is a cation binding; is a sulfur compound binding
